Gene list: Kit signaling pathway
Species: Homo sapiens
Database: Harmonizome dataset GO Biological Process Annotations 2023
Description: A series of molecular signals that starts with the binding of stem cell factor to the tyrosine kinase receptor KIT on the surface of a cell, and ends with regulation of a downstream cellular process, e.g. transcription. Stem cell factor (KIT ligand) binding to the receptor Kit mediates receptor dimerization, activation of its intrinsic tyrosine kinase activity and autophosphorylation. The activated receptor then phosphorylates various substrates, thereby activating distinct signaling cascades within the cell that trigger a change in state or activity of the cell. (Gene Ontology, GO_0038109)
Link: http://amigo.geneontology.org/amigo/term/GO_0038109
Set type: biological process
Association: gene-biological process associations from curated gene annotations
Measurement: association by literature curation

Genes (2):
FER, KIT
